Gene set: PMC5353876-12918 2017 417 MOESM2 ESM.xlsx-MSC Senescence network-Gene A MSC
Species: Homo sapiens
Database: Enrichr library Rummagene transcription factors
Study: PMC5353876
Set type: gene sets mined from supplementary tables of open-access papers
Resource: https://rummagene.com/

Genes (20):
- NRG1 (neuregulin 1)
- BUB1B (BUB1 mitotic checkpoint serine/threonine kinase B)
- PKD1 (polycystin 1, transient receptor potential channel interacting)
- DYRK1A (dual specificity tyrosine phosphorylation regulated kinase 1A)
- BUB1 (BUB1 mitotic checkpoint serine/threonine kinase)
- CDK6 (cyclin dependent kinase 6)
- GSK3B (glycogen synthase kinase 3 beta)
- SOX6 (SRY-box transcription factor 6)
- IKZF1 (IKAROS family zinc finger 1)
- AKT2 (AKT serine/threonine kinase 2)
- NEK6 (NIMA related kinase 6)
- PRC1 (protein regulator of cytokinesis 1)
- CENPE (centromere protein E)
- SCNN1G (sodium channel epithelial 1 subunit gamma)
- CCNB1 (cyclin B1)
- REPS2 (RALBP1 associated Eps domain containing 2)
- FOS (Fos proto-oncogene, AP-1 transcription factor subunit)
- ESR1 (estrogen receptor 1)
- SMAD3 (SMAD family member 3)
- BCL2 (BCL2 apoptosis regulator)
